Gene set: Prostate-t Cell
Species: Homo sapiens
Database: Enrichr library Tabula Sapiens
Set type: marker genes of a cell type
Resource: https://tabula-sapiens-portal.ds.czbiohub.org/

Genes (100):
ATP5F1E, B2M, BTG1, CCL5, CXCR4, EEF1A1, EEF1B2, EIF1, FAU, FTL, HLA-A, HLA-B, HSP90AA1, HSPA1A, IL7R, JUN, MT-ATP6, MT-CO1, MT-CO2, MT-CO3, MT-CYB, MT-ND1, MT-ND2, MT-ND3, MT-ND4,
MT-ND4L, MT-ND5, NACA, PTMA, RACK1, RPL10A, RPL11, RPL12, RPL13A, RPL14, RPL15, RPL18, RPL18A, RPL19, RPL21, RPL23A, RPL26, RPL27, RPL27A, RPL28, RPL29, RPL3, RPL30, RPL32, RPL34,
RPL35, RPL35A, RPL36, RPL37, RPL37A, RPL38, RPL39, RPL41, RPL5, RPL6, RPL7A, RPL8, RPL9, RPLP0, RPLP1, RPLP2, RPS11, RPS13, RPS14, RPS15, RPS15A, RPS16, RPS18, RPS19, RPS2,
RPS20, RPS21, RPS23, RPS24, RPS25, RPS27, RPS27A, RPS28, RPS29, RPS3, RPS3A, RPS4X, RPS5, RPS6, RPS7, RPS8, RPS9, RPSA, TMSB10, TMSB4X, TPT1, TSC22D3, TXNIP, UBA52, ZFP36L2
